Organism: Mus musculus
Source: Enrichr library TargetScan microRNA 2017
Set type: predicted targets of a microRNA
Resource: http://www.targetscan.org/

Genes (1359):
Aak1, Aar2, Abca1, Abca3, Abcb10, Abcc5, Dcc, Abce1, Abcg2, Abhd12, Abitram, Abl2, Acap2, Acap3, Acbd3, Acbd5, Acer2, Acsl4, Acsl5, Acsl6, Actc1, Actr1b, Acvr1c, Acvr2a, Adam22,
Adamts19, Adamts3, Adamts1, Adamtsl3, Adarb1, Adck5, Adcy2, Adcy7, Adcy9, Adgra1, Adgrl1, Adnp, Adora2a, Aff1, Aff2, Agap1, Agfg2, Agtr1a, Agtr2, Ak3, Akain1, Akap5, Akap6, Akirin2, Akr1c6,
Akt1s1, Akt3, Alcam, Aldob, Alg14, Alpk3, Alx4, Ammecr1, Amotl1, Angpt2, Angptl4, Ank3, Ankrd11, Ankrd34c, Ankrd49, Ankrd54, Anks1, Anln, Ano3, Ap2b1, Ap3d1, Ap3m1, Apc, Apoa5, Aqp4,
Arap2, Arhgap12, Arhgap21, Arhgap35, Arhgap36, Arhgap42, Arhgap5, Arhgef12, Arhgef15, Arhgef18, Arid5b, Arl11, Arl15, Arl3, Arl6ip5, Arl8a, Arpp19, Arrdc3, Arsa, Arsg, Asap2, Asb13, Asb4, Asb7, Ash1l,
Asph, Atf5, Atf7ip, Atg16l1, Atg4b, Atg4c, Atl2, Atoh8, Atp10b, Atp11a, Atp12a, Atp2a2, Atp6v0a1, Atp6v1e1, Atp8b1, Atpaf1, Atrnl1, Atxn1, Atxn1l, Atxn7, Auh, B3galt5, B4galt6, Bach1, Bach2,
Baz1a, Bbip1, Bcl2l1, Bclaf1, Bicral, Bltp3a, Bmal1, Bmpr1b, Bnc2, Bod1, Bop1, Borcs7, Bpnt2, Brca2, Brcc3, Brwd3, Btbd7, Btbd9, Btd, Btla, C11ORF53, C11ORF54, C14ORF119, C17ORF75, C17ORF78,
C18ORF25, C18ORF63, C19ORF12, C19ORF48, C1galt1, C1ORF159, C1ORF21, C1qtnf7, C20ORF194, C2ORF54, C2ORF69, C3ORF67, C5ORF24, C5ORF51, C6ORF47, C6ORF89, C8ORF4, C9ORF152, C9ORF163, C9ORF3, C9ORF66, C9orf72, Cachd1, Cacna1e, Cacnb4,
Cadm2, Cadm3, Calm1, Camk2a, Capn5, Cpb2, Casc3, Cask, Casz1, Cat, Cbl, Cbx5, Cbx7, Cc2d1b, Ccdc120, Ccdc181, Ccdc34, Ccdc50, Ccdc6, Ccdc68, Ccdc88c, Ccdc90b, Ccdc91, Ccl17, Ccne2,
Ccnt2, Ccser2, Cd151, Cd2ap, Cd4, Cd83, Cd84, Cd99l2, Cdc25c, Cdh23, Cdh6, Cdv3, Celf2, Celf5, Cend1, Cers5, Cfap263, Cfl2, Chac1, Chl1, Chmp3, Chrne, CHURC1-FNTB, Cib2, Ciita,
Cisd2, Clcn5, Cldn12, Cldn16, Cldn2, Clec12b, Clic6, Clip4, Clmn, Clmp, Cln5, Clta, Cmc4, Cmklr1, Cmpk1, Cmtm3, Cnep1r1, Cngb1, Cnksr3, Cnot6l, Cntn1, Cntn2, Cog4, Col22a1, Col24a1,
Col26a1, Col4a3, Col9a1, Colq, Copg1, Cops7a, Coro2a, Cpeb2, Cpeb4, Cpped1, Creb5, Crebzf, Crip2, Crk, Crppa, Crtam, Csad, Csf2rb, Csnk1a1, Csrnp3, Cstf3, Cttn, Ctxn2, Cul5, Cxadr,
Cxcl11, CXORF40A, Cyb5a, Cyb5b, Cyb5r2, Cyb5r3, Cybb, Ahrr, Cyp1b1, CYP2A13, CYP2A6, Cyp2s1, CYP3A4, CYP3A7, Cyria, Cystm1, Cyyr1, Dach1, Dbx2, Dcaf12l1, Dcaf12l2, DCAF16, Dcakd, Dclre1b, Dclre1c,
Dcun1d4, Dcx, Ddhd2, Ddi1, Ddx6, DEFB126, Deptor, Dgcr2, Dgkb, Dgkz, Dhtkd1, Dhx35, Dido1, Diras2, Dlec1, Dlgap2, Dmrtc1a, Dmrtc1b, Dmtf1, Dna2, Dnajb2, Dnm1l, Doc2a, Dock2, Dpf3,
Dph6, Dpp10, Drd1, Dsel, Dst, Dstn, Dstyk, Dtna, Dusp16, Dusp22, Dynap, Dzip1, E2f3, E2f6, Ebf2, Eda2r, Edar, Edc3, Edem3, Ednrb, Eepd1, Efna1, Egr2, Ehbp1, Ehf,
Eif1ax, Eif2ak1, Elf2, Ell2, Elmo1, Eloa, Elovl4, Emb, Emc8, Eml1, Eml4, Emp2, Enah, Entpd7, Eny2, Epb41l1, Epb41l3, Epg5, Epha5, Ephb2, Epn1, Eps8l1, Erc2, Erg, Erlin2,
Ero1b, Esr1, Esyt2, Esyt3, Etnk1, Etv1, Evi5, Exoc1, Exoc5, Exog, Ezh1, Fabp4, Fads2, Faf2, Fam114a1, Fam124a, Fam199x, Fam20a, Fam20c, Fam222a, Fam43a, Fam53b, Fam8a1, Farp1, Fat3,
Fbxl17, Fbxl4, Fbxo3, Fbxo32, Fbxo44, Fbxo45, Fbxw11, Fcamr, Fcgr2b, Fcsk, Fgd4, Fiz1, Fkbp11, Fkbp1a, Fktn, Flrt2, Flt4, Fmn1, Fmnl2, Fmnl3, Fnbp1l, Fndc3a, Fnip1, Fntb, Fosl2,
Foxl2, Foxm1, Foxn1, Foxn4, Foxo1, Foxo4, Fras1, Fut9, Fyco1, Fzd7, Fzd8, Gab1, Gabra3, Gabrb2, Gabrb3, Gad2, Gadl1, Galc, Galp, Ganc, Gars1, Gatad2b, Gatc, Gbp7, Gdf10,
Gdf11, Gdnf, Gfi1, Gga2, Gga3, Gja4, Gldn, Gli3, Gls, Glyr1, Gnaq, Gnb2, Gng12, Gnl1, Golga1, Golt1b, Gorab, Gpd1l, Gpr26, Gpr85, Gpx3, Grb14, Gria1, Gria4, Grin2a,
Gsdma, Gsdme, Gsk3b, Gtf2a1, Gtf3c2, Gucy1a1, Has3, Hdac4, Hdac5, Hdac9, Heatr1, Hectd1, Hectd2, Hectd4, Hecw2, Heg1, Hgs, Hint3, Hip1, Hirip3, HLA-DOA, Hmg20b, Hmga1, Hmga2, Hmgb1,
Hnrnpu, Cpd, Hoxd11, Hs3st5, Hsbp1, Hspa12a, Hspb8, Htatip2, Htr1f, Htr7, Htra3, Id1, Idh2, Ids, Ier3, Ifih1, Ifit1, Ift38, Ift54, Igf2bp1, Igf2bp2, Ikzf1, Il10ra, Il16, Il17d,
Il6st, Il7, Ildr2, Inpp5a, Insig2, Insl3, Insl5, Insm2, Ints6, Ip6k1, Ipcef1, Ipmk, Ipo7, Irak1, Irf2bp2, Irf6, Irgq, Isg20l2, Ist1, Itch, Itga6, Itgav, Itgb8, Itpk1, Itpka,
Itpkb, Itpr3, Itprip, Jade1, Jmjd1c, Josd1, Kank4, Kat2b, Kat5, Kat7, Katnal1, Katnip, Kazn, Kcnd1, Kcnh1, Kcnj10, Kcnma1, Kcnn3, Kcnn4, Kctd12, Kctd16, Kctd21, Kdelr1, Kdelr2, Kdm6a,
Khk, KIAA1324, KIAA1522, Kif13b, Kif1b, Kif22, Kif3c, Kif5b, Klc4, Klf13, Klf3, Klhdc10, Klhl15, Klhl29, Klhl30, Klk10, Kmt2a, Kras, Kremen1, Krt71, Krt85, Krtap4-2, Ksr2, Ky, L2hgdh,
Lamp2, Lamp5, Lancl1, Lancl2, Lcor, Lcorl, Ldlrap1, Lepr, Lfng, Lgals8, Lifr, Lima1, Limk1, Lingo2, Llgl2, Lmna, Lmo3, Lmod1, Loxl3, LPA, Lpgat1, Lpin2, Lpp, Lratd1, Lrba,
Lrch1, Lrp12, Lrp1b, Lrp8, Lrrc1, Lrrc51, Lrrc59, Lrrc8c, Lrriq3, Lrrk1, Lsm14b, Lsmem2, Ltb4r1, Ly6g5c, Lynx1, Fez1, Lzts1, Mad1l1, Maff, Magi2, Man1a2, Maoa, Map2, Map2k6, Map3k11, Map3k6,
Map3k9, Map4k4, Map7d3, Mapk10, Mapk1ip1l, Mapk8ip3, Marcks, Mark3, Masp1, Mast4, Mastl, Mbd1, Mbd6, Mbnl2, Mcmdc2, Mdfic, Mecp2, Medag, Meltf, Mfap3, Mfsd6, Mga, Mgat4a, Mgat4b, Mgll,
Mical3, Mkrn2, Mkx, Mllt1, Mmaa, Mmd, Mmgt1, Mmp13, Mmp15, Mmp16, Mob1b, Mob4, Mobp, Mocs1, Morc1, Morf4l1, Morf4l2, Mospd1, Mov10l1, Mpl, Mppe1, Mpped1, Mpzl1, Mr1, Mrfap1,
Mrpl17, Mtmr10, Mtmr11, Mtmr6, Mtmr7, Mtmr9, Mtus1, Muc15, Mxi1, Mycbp2, Myh10, Myh9, Myo19, Myo5b, Myzap, Nadk2, Nampt, Nap1l1, Nap1l5, Nat8l, Ncald, Ncapg, Nceh1, Nckap5l, Ndst3,
Ndufaf5, Nefl, Nemp2, Neurl1b, Nexmif, Nf1, Nfib, Nfya, Nipal2, Nkx2-3, Nlrp4e, Nmt1, Nploc4, Npnt, Cnp, Nr0b2, Nr3c1, Nrk, Nrxn1, Nsd1, Nsf, Nt5dc3, Ntm, Ntrk2, Nucks1,
Nudt11, Nudt12, Numbl, Nwd2, Nynrin, Obi1, Obsl1, Ocln, Olfm3, Olig3, Onecut2, Opcml, Osbp, Osbpl10, Osbpl2, Osmr, Osr2, Otp, Otud6b, Oxa1l, Oxct1, Oxld1, Oxr1, P2rx4, P2rx7,
Pabpc5, Pacrg, Padi2, Pafah1b2, Paip1, Paip2b, Pank1, Pappa, Parp8, Parva, Pasd1, Patz1, Pawr, Pax6, pc, Pcdh11x, PCDH11Y, Pcdh15, Pcdhac1, Pcdhga11, Pcgf3, Pclo, Pcnp, Pcp4l1, Pcsk2,
Pdcd2, Pde10a, Pde1c, Pde3b, Pde4b, Pde4dip, Pde7a, Pdgfd, Pdgfra, Pdpk1, Pdss2, Pebp4, Peli1, Pex13, Pex2, Pex5l, Pfkfb2, Pgm1, Pgm2l1, Pgrmc1, Pgrmc2, Phactr2, Phf12, Phf14, Phf21a,
Phip, Phospho1, Pianp, Picalm, PIH1D3, Pik3cd, Pik3r3, Pik3r6, Pikfyve, Pip4p1, Pitx1, Pknox1, Pkp1, Pla2g15, Pla2g6, Plagl2, Plcg1, Plekha8, Plekhh1, Plg, Plin1, Plp2, Plxdc1, Plxna4, Plxnd1,
Pmaip1, Pnma8b, Pnpla8, Podxl, Pold3, Poli, POLR2J3, Polr2m, Pou1f1, Pou2f1, Ppard, Ppargc1a, Ppargc1b, Ppfia1, Ppfibp2, Ppil1, Ppil2, Ppm1a, Ppp1r10, Ppp1r12b, Ppp1r14c, Ppp1r37, Ppp1r3b, Ppp2r1b, Ppp3ca,
Prdm2, Prdm9, Prkcb, Prlr, Proc, Proser2, Prpf40a, Prpf40b, Prr16, Prr9, Psd2, Psip1, Psmc5, Psmd1, Ptbp3, Ptchd1, Ptdss2, Pter, Ptger2, Ptgr3, Ptpn23, Ptprg, Ptprj, Ptprt, Pum1,
Purb, Pvrig, Pwwp3b, Qki, Rab11a, Rab11fip1, Rab11fip2, Rab11fip3, Rab12, Rab14, Rab15, Rab1a, Rab23, Rab2a, Rab31, Rab3a, Rab3ip, Rab40c, Rac1, Rag1, Rag2, Ralgps2, Rapgef4, Raph1, Rarg,
Rasal3, Rassf2, Rbbp9, Rbm17, Rbm27, Rbm47, Rbms1, Rbms2, Rbms3, Rbsn, Rcan3, Rcbtb1, Rdh16, Reps1, Reps2, Rere, Rffl, Rgl2, Rgs3, Rgs5, Rgs6, Rgs9bp, Rheb, Rhobtb2, Ric3,
Ric8b, Rictor, Rimbp2, Rimklb, Rims4, Rnd3, RNF103-CHMP3, Rnf138, Rnf141, Rnf150, Rnf170, Rnf185, Rnf215, Rnf4, Rnf6, Ro60, Robo2, Rock2, Rps6ka2, Rps6ka3, Rps6kb1, Rragd, Rras, Rreb1, Rs1,
Rspo4, Rsu1, Rtl9, Runx1t1, S1pr3, Sacs, Samd10, Samd12, Samtor, Sash1, Sash3, Scaf11, Scai, Scarb2, SCD5, Scn1a, Scn2b, Sdhc, Sec16a, Sec24a, Sec24c, Sec62, Sec63, Sel1l, Sema5a,
Sema6a, Sema6d, Senp1, Septin10, Septin2, Serinc1, Serpinb2, Setbp1, Setd1b, SETD9, Sgcd, Sgcg, Sgk1, Sgms1, Sh2b1, Sh3glb1, Sh3glb2, Sh3rf2, Sh3tc2, Shisa7, Shmt2, Shox2, Shroom3, Shroom4, Shtn1,
Siah3, Sigmar1, Sik1, Sik2, Sike1, Sirt3, Six4, Six5, Skp1, Slain2, Slc12a1, Slc12a4, Slc12a8, Slc16a2, Slc16a6, Slc16a7, Slc1a3, Slc20a2, Slc24a4, Slc25a1, Slc25a22, Slc25a24, Slc25a26, Slc25a53, Slc28a1,
Slc2a2, Slc30a7, Slc30a8, Slc31a1, Slc35e1, Slc35f6, Slc36a1, Slc37a3, Slc38a4, Slc39a1, Slc39a10, Slc41a1, Slc41a2, Slc43a2, Slc44a5, Slc49a4, Slc5a12, Slc5a3, Slc6a17, Slc6a6, Slc7a11, Slc8a1, Slc8a2, Slc8a3, Slc9a2,
Slco4c1, Smad2, Smad5, Smad9, Smarca2, Smcr8, Smg1, Snai2, Snca, Snrnp48, Snx1, Snx13, Snx16, Snx18, Snx24, Snx30, Socs4, Socs5, Socs6, Sorbs2, Sorcs3, Sort1, Sox11, Sox6, Sox9,
Sp4, Sp8, Spata6l, Spats2, Spcs2, Spcs3, Spin1, Spns1, Spns2, Spred1, Spry4, Sptbn1, Sptssb, Srrm2, Srsf3, Ss18, St6gal2, St6galnac3, St8sia4, Stam, Stam2, Stau1, Stimate, Stk3, Stk35,
Stk36, Stk39, Strn, Strn3, Stub1, Stx11, Stx12, Stx17, Stx6, Stxbp3, Stxbp4, Suco, Suds3, Suv39h2, Syde1, Syn2, Syn3, Sypl1, Syt1, Syt10, Syt12, Syt14, Syt15, Tab2, Tab3,
Tanc2, Taok1, Tardbp, Tasor, Tasor2, Tbc1d12, Tbc1d2b, Tbc1d30, Tbc1d9b, Tbl1xr1, TCEAL4, Tceanc, Tchp, Tcta, Tead1, Teddm1a, Tenm2, Tent2, Tent4b, Tent5a, Terf1, Tesk2, Tet2, Tet3, Tex2,
Tex36, Tfb1m, Tfg, Tgfb2, Tgfbr1, Tgfbr3, Tgm4, Thap2, Thumpd3, Tifa, Timm10b, Timm8a1, Tiparp, Tirap, Tjp1, Tjp2, Tlcd3a, Tlcd4, Tm4sf1, Tm9sf4, Tmed1, Tmem106a, Tmem109, Tmem120b, Tmem132d,
Tmem132e, TMEM155, Tmem200b, Tmem201, Tmem33, Tmem59, Tmem86a, Tmem87b, Tmpo, Tmprss11a, Tmprss11b, Tmtc3, Tnfrsf13c, Tnk1, Tnks, Tnrc18, Tollip, Tomm20, Tor1aip2, Tox3, Tox4, TP53BP2, Tpd52, Tpm1, Tpm4,
Trabd, Traf3, Trak1, Trak2, Trappc13, Trappc6b, Trdn, Trim13, Trim2, Trim36, Trim58, Trim66, Trim9, Trmt9b, Trp53inp2, Trpc3, Trpc5, Trps1, Tsen34, Tshr, Tspan11, Tspan6, Ttc22, Ttyh2, Twf1,
Txlna, Txlnb, Txndc5, Tyw5, U2surp, Ubac2, Ube2ql1, Ube2r2, Ube2z, Ubl4a, Ubn2, Ubr3, Ufl1, Uggt1, Unc119b, Unc80, Unkl, Usp46, Usp6nl, Usp9x, UTP14C, Utrn, Uty, Vamp1, Vamp3,
Vangl1, Vangl2, Vapb, Vax1, Vgll3, Vnn1, Vps13a, Vps13c, Vps13d, Vps18, Vps37c, Vps37d, Vsx1, Vwa1, Vwa8, Wasl, Wdr33, Wdr49, Wdr5, Wdr55, Wdr72, Wfikkn2, Wfs1, Wiz, Wnk3,
Wnt10b, Wnt5a, Wwc2, Xiap, Xkr6, Xpo1, Xpo4, Xrra1, Xylb, Xylt1, Ybey, Ypel1, Ypel2, Ywhab, Zbtb10, Zbtb20, Zbtb21, Zbtb39, Zbtb41, Zcchc14, Zcchc24, Zdhhc12, Zdhhc2, Zdhhc9, Zeb1,
Zeb2, Zfp12, Zfp185, Zfp212, Zfp217, Zfp24, Zfp354c, Zfp365, Zfp36l2, Zfp445, Zfp512, Zfp518b, Zfp609, Zfp62, Zfp654, Zfp668, Zfp787, Zfp827, Zfp91, Zfr, Zfyve21, Zkscan2, ZNF184, ZNF213, ZNF395,
ZNF397, ZNF483, ZNF585A, ZNF644, Zpld1, Zscan12, Zscan26, Zswim6

Gene set: mmu-miR-142-3p
